Organism: Homo sapiens
Source: miEAA, miRWalk GO mature

microRNAs (28):
hsa-miR-105-5p, hsa-miR-196a-5p, hsa-miR-335-5p, hsa-miR-99b-3p, hsa-miR-26b-5p, hsa-miR-331-3p, hsa-miR-19b-3p, hsa-miR-151a-3p, hsa-let-7d-5p, hsa-miR-106b-5p, hsa-miR-146a-5p, hsa-miR-34a-5p, hsa-miR-19a-3p, hsa-miR-15a-5p, hsa-miR-769-5p, hsa-miR-451a, hsa-miR-98-5p, hsa-miR-877-3p, hsa-miR-16-5p, hsa-miR-192-5p, hsa-miR-744-5p, hsa-miR-106a-5p, hsa-miR-484, hsa-miR-191-5p, hsa-miR-320a-3p,
hsa-miR-1229-3p, hsa-miR-615-3p, hsa-miR-203a-3p

microRNA set: GO0050715 positive regulation of cytokine secretion
